# leishmaniasis

Organism: Mus musculus
Source: Alliance of Genome Resources disease annotations
Evidence codes: IEA electronic annotation

A parasitic protozoa infectious disease that involves infection caused by protozoan parasite of the genus Leishmania, which is transmitted by the bite of sand fly (subfamily Phlebotominae).

Associated genes (4):
- Ccr5 (C-C motif chemokine receptor 5): marker via orthology, IEA based on CCR5 (Hsa)
- Ifng (interferon gamma): marker via orthology, IEA based on IFNG (Hsa)
- Il4 (interleukin 4): marker via orthology, IEA based on IL4 (Hsa)
- Slc6a4 (solute carrier family 6 (neurotransmitter transporter, serotonin), member 4): marker via orthology, IEA based on SLC6A4 (Hsa)

Further genes annotated to more specific terms (22):
Tlr2, Nfe2l2, Csf2, Hmox1, Il17a, Ccl4, Lta, Il10, Foxp3, Il2rb, Cat, Slc11a1, H2-Aa, Mmp2, Ccr3, Tnf, Tlr4, Col1a1, Mbl2, Sod1, Cd163, Tlr9

Identifier: DOID:9065
Synonyms: leishmaniases
Parent terms: is a parasitic protozoa infectious disease; is a Euglenozoa Infections; is a Parasitic Skin Diseases
Child terms with annotated genes: cutaneous leishmaniasis (15); visceral leishmaniasis (13)
